Organism: Gallus gallus
Source: miEAA, GO Annotations indirect mature

microRNAs (1):
- gga-miR-2131-5p

microRNA set: flavin adenine dinucleotide binding (GO:0050660)
